Laryngopharyngeal Reflux
Homo sapiens, DisGeNET, all sources

UMLS: C1168250
Class: Disease or Syndrome

Score below 0.1, mostly text-mined (23):
ATP12A, ATP4A, PGA5, PGA3, PGA4, IL1B, CXCL8, CA3, FGF2, HRH2, HSPA4, IL1A, IL6, MMP7, MT-CO2, MUC5AC, NT5E, PTGS2, TGFB1, TNF, VEGFA, TLX1NB, MTCO2P12
